squalene monooxygenase activity
Homo sapiens, Gene Ontology annotations

Catalysis of the reaction: H+ + NADPH + O2 + squalene = (S)-2,3-epoxysqualene + H2O + NADP+.

Identifier: GO:0004506
Synonyms: squalene,NADPH:oxygen oxidoreductase (2,3-epoxidizing) activity
Parent terms: is a oxidoreductase activity, acting on paired donors, with incorporation or reduction of molecular oxygen, reduced flavin or flavoprotein as one donor, and incorporation of one atom of oxygen
Aspect: molecular function
Evidence codes: EXP inferred from experiment; IBA biological aspect of ancestor; IDA direct assay; IEA electronic annotation; NAS non-traceable author statement

Genes annotated directly (1):
- SQLE (squalene epoxidase): enables, EXP PMID:10666321; IDA PMID:30626872; NAS PMID:9286711; IEA; 1 more
